Organism: Xenopus tropicalis
Source: Gene Ontology annotations
Aspect: molecular function
Evidence codes: IBA biological aspect of ancestor; IEA electronic annotation

Genes annotated directly (2):
- trmt9b: enables, IEA
- trmt9bl: enables, IEA

Genes annotated directly: enables, IBA (4):
- lcmt2
- tyw2
- trmt13
- trmt5

Further genes annotated to more specific terms (24):
trmt1l, mettl1, trmt10a, tarbp1, thumpd3, mettl1-B, ftsj1, thumpd2, trmt2a, trmt2b, trmt11, trmt1, nsun2, alkbh8, trmt61b, trmt10c, onecut2, trmo, trmt44, trmt10b, trmt61a, mettl2a, mettl6, trdmt1

GO term: tRNA methyltransferase activity
Catalysis of the transfer of a methyl group from a donor to a nucleoside residue in a tRNA molecule. The methyl group can be transfered to the nucleobase or to the ribose group of the nucleoside.
Identifier: GO:0008175
Parent terms: is a RNA methyltransferase activity; is a catalytic activity, acting on a tRNA
Child terms with annotated genes: tRNA (uridine) methyltransferase activity (6); tRNA (guanine) methyltransferase activity (13); tRNA (adenine) methyltransferase activity (4); tRNA (cytidine) methyltransferase activity (4)
